# Dermatosparaxis Ehlers-Danlos syndrome

Organism: Homo sapiens
Source: Orphanet rare diseases and associated genes

A form of Ehlers-Danlos syndrome (EDS) characterized by extreme skin fragility and laxity, a prominent facial gestalt, excessive bruising and, sometimes, major complications due to visceral and vascular fragility.

Associated genes (2):
- ADAMTSL2 (ADAMTS like 2): disease-causing germline mutation(s), PMID:33369194
- ADAMTS2 (ADAM metallopeptidase with thrombospondin type 1 motif 2): disease-causing germline mutation(s), PMID:10417273

Identifier: ORPHA:1901
Parent terms: is a Ehlers-Danlos syndrome
